Organism: Homo sapiens
Source: miEAA, miRBase Seed family mature

microRNAs (2):
- hsa-miR-4760-5p
- hsa-miR-8061

microRNA set: UUAGAUU
